Gene set: SC-867 (KIF23)
Species: Homo sapiens
Database: Harmonizome dataset NURSA Protein Complexes
Set type: protein complex
Association: protein-protein complex associations by identification of protein in complex recovered using IP-MS
Measurement: protein complex by immuno-precipitation followed by mass spectrometry

Genes (132):
ACACA ACTL6A AFG2A AFG2B AGAP1 AHNAK ALYREF API5 BLM BRD4 C4A CALML3 CAPZB CCAR2 CD2AP CDSN CINP COG1 CTHRC1 DAAM2 DACT1 DCD DDX21 DDX39A DDX5
DNAJA1 DNAJC9 DSG1 DSP ECT2 EFL1 ELOA FABP5 FLG FLNA GAPDH GAR1 GPR25 GTF2I HDLBP HNRNPF HNRNPK HNRNPM HNRNPU HRNR HSP90AB1 HSPA1A HSPA1L HSPA5 HSPA8
HSPB1 JUP KIF23 KIFC1 KPRP LMNA LYZ MACF1 MAD1L1 MAP4 MATR3 MDC1 MICAL3 MKI67 MTA2 NAT10 NMNAT1 NOLC1 NOP2 NPM1 NUCLEOLIN NUMA1 PARP1 PBRM1 PCBP2
PCF11 PCYT1B PKP1 POLD3 POLDIP3 POLR1A POLR1C PRDX1 PRDX3 PTBP1 R3HCC1L RACGAP1 RAVER1 RB1 RBMX RFC2 RFC3 RFC4 RFC5 RIF1 RPL13A RPL7 RPL7A RPS3 RPS4X
RPS8 RUVBL2 SERPINB4 SHCBP1 SKA3 SLTM SMARCA5 SPATA7 SRP9 SYNCRIP SYT3 TARDBP TCOF1 TERF2 TERF2IP TMPO TOP1 TOP2A TOP2B TPR TRIM28 TUBA1C TUBB TUBB4B TXLNA
U2AF1 YWHAB YWHAE YWHAG YWHAQ YWHAZ ZC3H3
